Pathway: Glycerol Metabolism
Species: Homo sapiens
Database: PathWhiz, Enrichment Map gene sets
Identifier: PW000914

Genes (30):
- glpX
- glpK
- pgi
- pykF
- glpC
- ybhA
- GNAS (GNAS complex locus)
- gpmI
- fbaA
- yggF
- PFKM (phosphofructokinase, muscle)
- tpiA
- pykA
- FBP1 (fructose-bisphosphatase 1)
- pfkB
- GDPD4 (glycerophosphodiester phosphodiesterase domain containing 4)
- crr
- glpB
- eno
- fbaB
- glpA
- ptsH
- gapA
- glpF
- PRKG1 (protein kinase cGMP-dependent 1)
- gpmA
- ppsA
- ptsG
- glpT
- glpQ
